# negative regulation of transcription by RNA polymerase II (GO:0000122)

Organism: Gallus gallus
Source: miEAA, GO Annotations indirect mature

microRNAs (1):
gga-miR-221-3p
